Phenotype: Supraventricular tachycardia
Species: Homo sapiens
Database: Human Phenotype Ontology gene annotations
Description: Supraventricular tachycardia (SVT) is an abnormally increased heart rate (over 100 beats per minute at rest) with origin above the level of the ventricles.
Identifier: HP:0004755
Synonyms: Supraventricular tachyarrhythmia; SVT
Parent terms: is a Tachycardia; is a Supraventricular arrhythmia
Child terms with annotated genes: Paroxysmal supraventricular tachycardia (5); AV nodal tachycardia (6); Supraventricular tachycardia with an accessory connection mediated pathway (2)

Genes with this phenotype in their diseases (43):
- ABCC9 (ATP binding cassette subfamily C member 9): Brugada syndrome (ORPHA:130, occasional)
- ACTC1 (actin alpha cardiac muscle 1): Atrial septal defect, ostium secundum type (ORPHA:99103, occasional)
- ACTN2 (actinin alpha 2): dilated cardiomyopathy 1AA (OMIM:612158, occasional)
- AKAP9 (A-kinase anchoring protein 9): Brugada syndrome (ORPHA:130, occasional)
- CACNA1C (calcium voltage-gated channel subunit alpha1 C): Brugada syndrome (ORPHA:130, occasional)
- CACNA1S (calcium voltage-gated channel subunit alpha1 S): Malignant hyperthermia of anesthesia (ORPHA:423, frequent)
- CACNA2D1 (calcium voltage-gated channel auxiliary subunit alpha2delta 1): Brugada syndrome (ORPHA:130, occasional)
- CACNB2 (calcium voltage-gated channel auxiliary subunit beta 2): Brugada syndrome (ORPHA:130, occasional)
- CAP2 (cyclase associated actin cytoskeleton regulatory protein 2): cardiomyopathy, dilated, 2I (OMIM:620462, 2/2)
- CITED2 (Cbp/p300 interacting transactivator with ED-rich tail 2): Atrial septal defect, ostium secundum type (ORPHA:99103, occasional); Atrial septal defect, sinus venosus type (ORPHA:99105, occasional)
- EMD (emerin): dilated cardiomyopathy 3C (OMIM:301163, 1/1)
- FBXL4 (F-box and leucine rich repeat protein 4): mitochondrial DNA depletion syndrome 13 (OMIM:615471, 3/46)
- FLAD1 (flavin adenine dinucleotide synthetase 1): myopathy with abnormal lipid metabolism (OMIM:255100, occasional)
- GATA4 (GATA binding protein 4): Atrial septal defect, ostium secundum type (ORPHA:99103, occasional)
- GATA6 (GATA binding protein 6): Atrial septal defect, ostium secundum type (ORPHA:99103, occasional)
- GPD1L (glycerol-3-phosphate dehydrogenase 1 like): Brugada syndrome (ORPHA:130, occasional)
- HCN4 (hyperpolarization activated cyclic nucleotide gated potassium channel 4): Brugada syndrome (ORPHA:130, occasional)
- KCND3 (potassium voltage-gated channel subfamily D member 3): Brugada syndrome (ORPHA:130, occasional)
- KCNE3 (potassium voltage-gated channel subfamily E regulatory subunit 3): Brugada syndrome (ORPHA:130, occasional)
- KCNE5 (potassium voltage-gated channel subfamily E regulatory subunit 5): Brugada syndrome (ORPHA:130, occasional)
- KCNJ8 (potassium inwardly rectifying channel subfamily J member 8): Brugada syndrome (ORPHA:130, occasional)
- KCTD1 (potassium channel tetramerization domain containing 1): scalp-ear-nipple syndrome (OMIM:181270, 1/17)
- LMNA (lamin A/C): Familial dilated cardiomyopathy with conduction defect due to LMNA mutation (ORPHA:300751, occasional)
- MT-CYB (mitochondrially encoded cytochrome b): Histiocytoid cardiomyopathy (ORPHA:137675, frequent)
- MYH6 (myosin heavy chain 6): Atrial septal defect, ostium secundum type (ORPHA:99103, occasional)
- MYL2 (myosin light chain 2): hypertrophic cardiomyopathy 10 (OMIM:608758, 1/7)
- NAA10 (N-alpha-acetyltransferase 10, NatA catalytic subunit): Ogden syndrome (OMIM:300855, 2/8)
- NKX2-5 (NK2 homeobox 5): Atrial septal defect, ostium secundum type (ORPHA:99103, occasional)
- NUP155 (nucleoporin 155): atrial fibrillation, familial, 15 (OMIM:615770, 3/5)
- PKP2 (plakophilin 2): Brugada syndrome (ORPHA:130, occasional)
- RANGRF (RAN guanine nucleotide release factor): Brugada syndrome (ORPHA:130, occasional)
- RYR1 (ryanodine receptor 1): Malignant hyperthermia of anesthesia (ORPHA:423, frequent)
- SCN10A (sodium voltage-gated channel alpha subunit 10): Brugada syndrome (ORPHA:130, occasional)
- SCN1B (sodium voltage-gated channel beta subunit 1): Brugada syndrome (ORPHA:130, occasional)
- SCN2B (sodium voltage-gated channel beta subunit 2): Brugada syndrome (ORPHA:130, occasional)
- SCN3B (sodium voltage-gated channel beta subunit 3): Brugada syndrome (ORPHA:130, occasional)
- SCN5A (sodium voltage-gated channel alpha subunit 5): dilated cardiomyopathy 1E (OMIM:601154, 1/21); Brugada syndrome (ORPHA:130, occasional)
- SCNN1A (sodium channel epithelial 1 subunit alpha): Brugada syndrome (ORPHA:130, occasional)
- SEMA3A (semaphorin 3A): Brugada syndrome (ORPHA:130, occasional)
- SLMAP (sarcolemma associated protein): Brugada syndrome (ORPHA:130, occasional)
- TBX20 (T-box transcription factor 20): Atrial septal defect, ostium secundum type (ORPHA:99103, occasional)
- TLL1 (tolloid like 1): Atrial septal defect, ostium secundum type (ORPHA:99103, occasional)
- TRPM4 (transient receptor potential cation channel subfamily M member 4): Brugada syndrome (ORPHA:130, occasional)

Further genes annotated to more specific terms (9):
- BMP2 (bone morphogenetic protein 2)
- COX7B (cytochrome c oxidase subunit 7B)
- DNMT3A (DNA methyltransferase 3 alpha)
- HCCS (holocytochrome c synthase)
- NDUFB11 (NADH:ubiquinone oxidoreductase subunit B11)
- SLC19A2 (solute carrier family 19 member 2)
- SPRED1 (sprouty related EVH1 domain containing 1)
- TNNI3K (TNNI3 interacting kinase)
- TTN (titin)
